# SUIT-2

Organism: Homo sapiens
Source: Harmonizome dataset COSMIC Cell Line Gene Mutation Profiles
Set type: cell line
Association: gene-cell line associations by mutation of gene in cell line
Measurement: gene mutation by data aggregation

Human pancreatic cancer cell line. (BRENDA Tissue and Enzyme Source Ontology, BTO_0003493)

Genes (608):
A2ML1, AASDH, ABCB10, ABCC6, ABHD15, ACAA1, ACAD11, ACBD4, ACOXL, ACSL1, ACTG1, ADAM7, ADAMTS1, ADAMTS18, ADCY2, ADGRL1, ADGRV1, ADH1A, ADM2, AHNAK, AHNAK2, AK5, AKAP1, AKAP6, ALK,
ALOX5AP, ALPK3, ALS2, AMDHD2, AMY2B, AMZ1, ANK1, ANKRD13A, ANKRD30BL, ANKRD50, ANO3, ANO5, AOX1, AP1G2, AP4B1, ARAP2, ARHGAP31, ARHGDIG, ARID1A, ARID3C, ARL5A, ARVCF, ASB10, ASB18, ATAD3B,
ATP10D, ATP6V0A4, ATP8B3, BAHCC1, BLNK, BMS1, BOD1L1, BPIFB6, BRAT1, BTG1, CABIN1, CAMK2D, CASQ2, CATSPERD, CCDC146, CCDC60, CCDC90B, CCN4, CCNDBP1, CD1C, CD1E, CDC27, CDCP1, CDH12, CDH13,
CDH6, CDK5RAP2, CDKN2A, CEP126, CERS6, CFAP58, CHD6, CHD7, CHDH, CHIT1, CHMP1B, CHRM2, CHRNB3, CHTF18, CKAP5, CLIP1, CNGB1, CNKSR2, CNOT12, COBLL1, COL11A1, COL15A1, COL19A1, COL23A1, COL2A1,
COL4A2, COL5A1, COL6A3, COL9A1, CPAMD8, CPAP, CPN2, CR1, CREG2, CRELD2, CRIPAK, CRISP1, CRYZ, CSHL1, CSMD3, CSPG4, CTNNA3, CTNND1, CYFIP2, CYP21A2, CYP4F3, DBF4, DCAF16, DCHS2, DDX12P,
DEFB124, DGKG, DHRS9, DHX15, DIP2A, DLG2, DLGAP2, DLX6, DMD, DNAH1, DNAH11, DNAH14, DNAH7, DNAJC3, DOCK10, DPP10, DSCAML1, DUSP26, DYNC2H1, E2F1, EDEM2, EDNRB, EFL1, EGFR, EIF2AK2,
EIF3I, ELAPOR2, ELOVL1, ELOVL3, EML4, ENGASE, ENO4, EP400, EPCAM, EPHB1, ERO1B, ETV6, EXOC6B, EXPH5, F5, FAM86C1P, FANCI, FAT1, FAT4, FBXO4, FCER2, FGD2, FGD6, FLG, FLG2,
FLNB, FNDC1, FOXO3, FOXRED1, FRAS1, FREM1, FSD1L, FSHR, FTH1P19, FTMT, FUS, GAB1, GBP1, GET3, GIPC2, GIT2, GLCE, GLG1, GLI2, GLI3, GLIS3, GNAO1, GNPTAB, GOLGB1, GPAT2,
GPATCH8, GPR141, GPR158, GPRASP2, GRAMD1B, GREB1, GRIK4, GRIN2B, GTF3C1, H1-2, H2AZP2, HDAC4, HDAC5, HDAC9, HEATR1, HELT, HERC2, HERC3, HERPUD2, HIF1A, HLA-C, HLA-DQB2, HMX2, HSD3B1, HSPG2,
HTR3A, HTRA3, HYDIN, ICMT, IDO2, IGSF3, IL17RA, ILDR1, IPO9, IRF2BPL, ITPRID2, KAT6A, KBTBD3, KCNB1, KCNH6, KCNIP2, KCNK18, KCNQ2, KCNT2, KIAA1549, KIAA1671, KIF18B, KIF24, KIF3A, KIR3DL2,
KLF17, KLHDC7A, KLK6, KMT5A, KRAS, KRT83, KRTAP1-4, KRTAP4-9, KRTAP9-8, KSR2, KYAT3, LIG1, LILRA4, LIMCH1, LOXHD1, LRCH1, LRCH3, LRP1B, LRP4, LRRC15, LRRC37A2, LRRCC1, LRRIQ4, LTBP4, LYST,
MACF1, MAP1B, MAP2, MAP7D1, MARF1, MARS1, MASP1, MDN1, MEAK7, MEFV, MET, MFSD2A, MIPOL1, MMP16, MMP19, MMS22L, MON1A, MROH1, MRTFA, MSLNL, MUC17, MUC4, MYCL, MYH1, MYH15,
MYH2, MYH7B, MYL12A, MYLK2, MYO10, MYO5C, MYORG, NACAD, NADK, NAPB, NCLN, NCOA6, NEB, NEK5, NEUROD1, NFIA, NIPBL, NKRF, NLRP13, NLRP3, NLRP8, NOL4, NOX5, NRAP, NRXN3,
NTRK2, NTRK3, NUP37, NWD2, NYAP2, OBP2A, OBSCN, OCRL, ODAD1, OLA1, OPN4, OR10K2, OR12D2, OR2F1, OR2M7, OR2W3, OR5H1, OR5I1, OR5W2, OR6C74, OR6C76, OR7A10, OR8B3, OR9Q2, OTUD6A,
OXGR1, PAAF1, PACRGL, PAK3, PARP10, PARVB, PC, PCDH12, PCDHB1, PCDHB12, PCDHB2, PCDHGB7, PCNX2, PCSK5, PDCD11, PDE6A, PDGFRA, PDIA4, PDIA6, PDRG1, PEAK1, PEDS1, PEDS1-UBE2V1, PER2, PFKFB3,
PGPEP1L, PI4K2A, PIAS2, PIK3AP1, PIP5K1B, PITPNM3, PKD1, PKHD1L1, PLA2G4D, PLB1, PLCD1, PLCE1, PLEK, PLEKHG2, PLEKHH1, PLIN1, PLK1, PLXNA3, PLXNA4, PML, PNLIPRP3, POLRMT, POSTN, PPFIA1, PPP1R21,
PPP4R4, PPP6R2, PRAMEF1, PRAMEF12, PRB3, PRB4, PRICKLE1, PRKCB, PRM2, PRMT9, PROM1, PRSS38, PRSS57, PRTFDC1, PRUNE2, PSG6, PSG8, PTPN13, PTPN14, PTPN3, PTPRR, PTPRZ1, PTX4, PXDN, RAB3A,
RAB3GAP2, RABGAP1, RAD51AP2, RAP1GAP2, RAPH1, RASGRF1, RBBP6, RBM25, RELN, REPIN1, RGL4, RIMS1, RNASE1, RNF157, ROBO1, RPL12, RPS6KC1, RPUSD3, RRP15, RTBDN, RTKN, RUBCNL, S1PR4, SACS, SALL1,
SCLY, SCN10A, SCNN1D, SCRN2, SEC16A, SEMA5A, SEMA6D, SERPINB4, SETDB2, SFRP1, SGSM3, SH2D3C, SHPRH, SIAE, SIK1, SIMC1, SIRPG, SLC13A3, SLC17A9, SLC25A13, SLC26A9, SLC33A2, SLC39A12, SLC39A13, SLC39A4,
SLC39A9, SLC41A2, SLC4A9, SLC6A13, SLC6A17, SLC6A4, SLC7A2, SLC9A6, SLFN5, SNED1, SNN, SNRK, SNW1, SOCS6, SORL1, SOX5, SP140, SP7, SPACA1, SPAG5, SPEF2, SPEN, SPG21, SPTBN5, SRCAP,
SRGAP3, SRMS, SSX2IP, STARD9, STAT4, STC1, STK3, STK31, STK33, STRC, STUB1, SYNE2, SYNPO2, SYTL2, TAF1L, TAF4B, TAF6, TAOK2, TAS2R30, TBC1D3, TBC1D9B, TBXA2R, TECPR1, TEK, TENT2,
TEX15, TEX261, TFAP2A, TFAP2D, TG, TGFBI, THBS2, THOC6, THUMPD3, TICAM1, TM4SF4, TMEM130, TMEM215, TMEM52B, TNFSF4, TNIK, TNXB, TOGARAM1, TP53, TP53I13, TPD52L3, TPO, TPR, TREH, TRIM55,
TRIM66, TRIML1, TRIOBP, TRIP11, TRPC7, TRPM8, TSC1, TSGA10, TTC14, TTLL5, TTN, UAP1, UBAP2, UBE2SP2, UBE4B, UBR5, UBXN7, UGT2B11, UGT2B28, UGT2B4, ULBP2, UNC13C, UNC5D, USH1C, USP28,
USP36, VRK2, WDFY4, WDPCP, WDR6, WDR62, XKR3, YLPM1, ZBTB17, ZBTB32, ZBTB39, ZBTB46, ZBTB7B, ZC3H6, ZFHX4, ZMYM1, ZMYM2, ZNF225, ZNF292, ZNF408, ZNF44, ZNF471, ZNF493, ZNF548, ZNF598,
ZNF623, ZNF648, ZNF729, ZNF816, ZNF836, ZNF846, ZSCAN1, ZSWIM2
